Organism: Homo sapiens
Source: KEA3, GTEx.coexp library
Content: genes co-expressed with the kinase across GTEx samples

Co-expressed genes (300):
AAMDC ABLIM2 ACTA1 ACTN2 ACTN3 ACVR2B-AS1 ADSL ADSS1 AGL AIMP2 ALPK3 AMPD1 ANKRD23 ANKRD39 ANO5 APOBEC2 ART1 ART3 ASB10 ASB11 ASB12 ASB14 ASB15 ASB16 ASB2
ASB5 ASB8 ATP1B4 ATP2A1 ATP2A1-AS1 BEST3 BIN1 BTBD1 C10orf71 C15orf61 C19orf47 C22orf39 CA3 CACNA1S CACNA2D1 CACNB1 CACNG1 CACNG6 CAND2 CAP2 CAPN3 CASQ1 CAV3 CAVIN4 CCDC28B
CCDC43 CDNF CFAP61 CHAF1B CHCHD3 CHMP1B CHRNA10 CHRNB1 CIROZ CKM CLCN1 CLIC5 CLTCL1 CMYA5 COQ8A COX10 CTDNEP1 CUL4A CUL5 CUTC CYB5R1 DCAF6 DDIT4L DNASE1L1 DPF3
DTWD2 DUSP13B DUSP26 DUSP28 DUSP29 EIF2B3 EMC6 ENDOG ENO3 EPM2A EYA4 FBP2 FEM1A FGF6 FHL3 FITM1 FKBP3 FNDC5 FSD2 FTCDNL1 FXR1 GADL1 GAMT GMPR GNPAT
GRSF1 GTPBP8 GYS1 HIF1AN HJV HYAL4 IDI2 IP6K3 ITIH6 JPH1 JSRP1 KBTBD12 KBTBD13 KCNA7 KCNJ11 KLHL30 KLHL33 KLHL34 KLHL40 KLHL41 KPNA1 KPNA3 KPNA4 LBX1 LINC01091
LINC01563 LINC01634 LINC01854 LINC01996 LINC02308 LINC02541 LINGO4 LMO1 LMOD3 LRRC2 LRRC20 LRRC30 LRRC38 LRRC39 LRRC47 MACROD1 MAFA MAMSTR MAPK12 MB MIR1-1HG MIR133A1HG MN1 MNAT1 MRLN
MRPL14 MRPL23-AS1 MRPS18A MSS51 MTLN MYADML2 MYBPC1 MYBPC2 MYF5 MYL1 MYL11 MYL6B MYO18A MYO18B MYOD1 MYOT MYOZ1 MYOZ3 MYPN NEB NEU3 NIPSNAP2 NOS1 NRAP NT5C1A
OBSCN OGFOD1 OPTN OSBPL11 P2RX6 PACSIN3 PAX7 PCBD2 PCNT PDCD2L PDE4D PDLIM3 PERM1 PFKM PGM1 PGPEP1L PHKA1 PHKB PHKG1 PHTF2 PHYH PITX2 PITX3 PKIA PLCD4
PLPP7 POPDC1-AS1 POPDC3 PPDPFL PPP1R27 PPP1R3A PPP2R3A PRECSIT PRKAG3 PRKAR2A PRKCQ PROB1 PRPH2 PRSS56 PTGES3L PYGM RAB12 RAD23A RAPSN RASA4 RASA4B RBM24 RGS9BP RNF123 RNFT1-DT
RPL3L RPP14 RPP25L RPUSD4 RTN2 RWDD2B RYR1 SAMM50 SAR1B SCN4A SEMA6C SGCA SH3BGR SIX1 SIX4 SLC25A12 SLC25A34 SLC29A2 SLC36A2 SLC8A3 SLN SMTNL1 SMTNL2 SMYD1 SOX9-AS1
SPTB SRPK3 STAC3 STRIT1 SUCLA2 SYPL2 TAF12-DT TAL2 TBX15 TCEA3 TEAD4 TMEM11 TMEM143 TMEM233 TMEM38A TMEM38B TMOD4 TNNC2 TNNI1 TNNI2 TNNT1 TNNT3 TPM3 TRDN TRIM52-AS1
TRIM54 TRIM7 TRIM72 TRPT1 TTN TXLNB UBAC1 UBE2D4 UBE2G1 UBE3A UBR3 UCP3 UQCC6 USO1 USP13 UTP11 VDAC3 VGLL2 VHRT VWA8 WWP1 XPO4 YIPF7 ZC3HC1 ZYG11B

Kinase: MYLK2 (myosin light chain kinase 2)
